GOBP_NEGATIVE_REGULATION_OF_CD4_POSITIVE_ALPHA_BETA_T_CELL_PROLIFERATION
Mus musculus, MSigDB 2026.2.Mm, GO biological process

negative regulation of CD4-positive, alpha-beta T cell proliferation

Exact source: GO:2000562

Members (8):
- Arg2 (arginase type II)
- Cd274 (CD274 antigen)
- Cd44 (CD44 antigen)
- Lgals9 (lectin, galactose binding, soluble 9)
- Tarm1 (T cell-interacting, activating receptor on myeloid cells 1)
- Twsg1 (twisted gastrulation BMP signaling modulator 1)
- Vsir (V-set immunoregulatory receptor)
- Xcl1 (chemokine (C motif) ligand 1)
